# GO0006695 cholesterol biosynthetic process

Organism: Homo sapiens
Source: miEAA, miRWalk GO mature

microRNAs (74):
hsa-miR-421, hsa-miR-19b-3p, hsa-miR-1260b, hsa-miR-30e-5p, hsa-miR-93-3p, hsa-miR-15b-5p, hsa-miR-130b-3p, hsa-miR-26a-5p, hsa-miR-27a-3p, hsa-miR-192-5p, hsa-miR-107, hsa-miR-98-5p, hsa-miR-18a-3p, hsa-miR-769-5p, hsa-miR-1301-3p, hsa-miR-92b-3p, hsa-miR-877-3p, hsa-miR-183-5p, hsa-miR-149-5p, hsa-miR-32-5p, hsa-miR-20a-5p, hsa-miR-193b-3p, hsa-miR-615-3p, hsa-miR-92a-3p, hsa-miR-218-5p,
hsa-miR-155-5p, hsa-miR-652-3p, hsa-miR-30a-5p, hsa-miR-142-3p, hsa-miR-103a-3p, hsa-miR-24-3p, hsa-let-7b-5p, hsa-miR-125b-5p, hsa-miR-744-5p, hsa-miR-335-5p, hsa-miR-3176, hsa-miR-96-5p, hsa-miR-26b-5p, hsa-miR-30c-2-3p, hsa-miR-148a-3p, hsa-miR-34a-5p, hsa-miR-10a-5p, hsa-miR-148b-3p, hsa-miR-23b-3p, hsa-miR-101-3p, hsa-miR-99a-5p, hsa-miR-484, hsa-miR-19a-3p, hsa-miR-425-5p, hsa-miR-215-5p,
hsa-miR-196a-5p, hsa-miR-100-5p, hsa-miR-769-3p, hsa-miR-378a-3p, hsa-miR-340-5p, hsa-miR-375-3p, hsa-let-7a-5p, hsa-let-7f-5p, hsa-miR-186-5p, hsa-miR-182-5p, hsa-miR-128-3p, hsa-miR-373-3p, hsa-miR-29c-3p, hsa-miR-18a-5p, hsa-miR-29b-3p, hsa-miR-124-3p, hsa-let-7e-5p, hsa-miR-10b-5p, hsa-miR-1-3p, hsa-miR-324-3p, hsa-miR-106b-5p, hsa-miR-760, hsa-miR-181a-5p, hsa-let-7d-5p
